# gga-miR-1722-3p

Organism: Gallus gallus
Source: miRDB v6.0
Method: targets predicted by MirTarget, scored from 50 to 100; a score above 80 is most likely real

Predicted targets, score 80 to 90 (41):
SPG21, WDR48, CWC15, BRPF3, DGLUCY, NXNL2, CHD7, ARHGEF9, TOP2B, DDX60, GPRIN3, USP6, CETN2, THSD4, ESYT3, TAF12, KCNC4, MON2, GRIA3, FRMPD2, SIPA1L2, SLC7A10, HACD2, ARMH4, SPTAN1,
F3, LRIG3, ERBIN, BAG2, EMP2, ACOT12, COL21A1, GCC2, PHF2, THAP12, MUC2, HES1, UBE2D3, NEXN, DEK, CHRDL2

Predicted targets, score 90 to 100 (14):
ABCB5, AMD1, ARID4A, BCOR, CRNKL1, EXPH5, GKN2, GPHN, NFAT5, NFE2L2, PCSK1, PLCXD3, TEDC1, TSHZ1

Transcript models since retired from RefSeq, score 80 or more (33):
XM_015284394 XM_004936467 XM_015298723 XM_015289386 XM_015287920 XM_015277610 XM_015284398 XM_004938345 XM_015281859 XM_015289381 XM_015298724 XM_015281300 XM_015289385 XM_004941066 XM_015275871 XM_015277606 XM_015294578 XM_015277608 XM_015298004 XM_015285631 XM_004946741 XM_015284396 XM_015278214 XM_004936468 XM_015278509
XM_015285640 XM_015289383 XM_004940785 XM_015283860 XM_015289382 XM_015287745 XM_015284397 XM_015289387
